# Gastric adenocarcinoma

Organism: Homo sapiens
Source: Human Phenotype Ontology gene annotations

An adenocarcinoma arising from the stomach glandular epithelium. Gastric carcinoma often produces no specific symptoms when it is superficial and potentially surgically curable, although up to 50% of patients may have nonspecific gastrointestinal complaints such as dyspepsia.

Genes with this phenotype in their diseases (2):
- APC (APC regulator of Wnt signaling pathway): gastric adenocarcinoma and proximal polyposis of the stomach (OMIM:619182, 17/32)
- MSH3 (mutS homolog 3): familial adenomatous polyposis 4 (OMIM:617100, 1/4)

Identifier: HP:0033770
Parent terms: is a Neoplasm of the stomach
